microRNA set: Gm14326
Species: Mus musculus
Database: miEAA, miRTarBase mature

microRNAs (16):
mmu-miR-1198-5p, mmu-miR-511-3p, mmu-miR-466p-5p, mmu-miR-344f-3p, mmu-miR-466d-5p, mmu-miR-540-3p, mmu-miR-466k, mmu-miR-466i-5p, mmu-miR-150-5p, mmu-miR-466l-5p, mmu-miR-466a-5p, mmu-miR-5127, mmu-miR-743a-3p, mmu-miR-743b-3p, mmu-miR-466e-5p, mmu-miR-1187
